# TFEC (transcription factor EC)

Organism: Homo sapiens
Source: ChEA3 tissue library, circulatory
Content: genes co-expressed with the factor in samples of this tissue

Co-expressed genes (300):
MGAT4A, CD99P1, ZSWIM6, MIDEAS, KLHL6, SLC4A8, ACER3, B3GNT5, WDFY4, CNOT6L, CARD8, LY75, DENND3, RPS6KA3, CEACAM1, BTK, PTBP3, ITSN2, LAPTM5, PIK3CG, P2RX7, PELI1, CHD1, RNF149, ABL2,
RIT1, TCF4, FCHSD2, SKAP2, CDC14A, TACC1, CLEC1A, DOCK4, PKN2, MTF2, ELMO1, EPB41L4A, KPNA4, NAA16, CHD7, SYNRG, BMP2K, HCLS1, LRRC57, NOL4L, PLEKHG1, SP100, SUZ12, GCA, ADAT2,
RNF38, SERPINB9, WWP1, SLITRK4, ARL5B, CENPC, SSH2, HPSE, CCP110, LCORL, PRKCE, CLEC7A, SANBR, VAV3, NEDD9, RNASE6, ELK4, HECA, KHDC4, SDCBP, ZDHHC21, NCBP3, ARPP19, NPL, MYEF2,
RPS6KA5, ATP1B1, N4BP2, TMEM170A, PAPOLG, CELF1, ATAD5, RBM26, PLXNA2, PUS10, FOXN2, BRCA2, CCDC88A, TSC22D2, HAUS2, TSBP1, RASSF3, SLC47A1, FCHO2, PTPN12, METTL8, DAPP1, NPAT, MOB1A, PDS5A,
CD84, IL10RA, FOXP1, SSTR2, TLR1, PRRC2C, HYCC2, WDR26, AGO4, NLGN1, TBXAS1, TNPO1, GALNT6, ARHGAP29, DOCK10, SLC25A37, ASAP1, CFAP54, GMEB1, TRIM69, IRAK4, TAF8, CEP135, SH3BP2, SASH1,
PRKACB, SCLT1, RSF1, CYRIA, STK4, FCGR3A, NSUN4, SH3BGRL2, TRIM13, CCR2, SKIL, MEF2C, TDRD15, FRMD3, DPP8, FRMD4B, RFX3, MERTK, ATRX, RNF168, S1PR1, RAD54L2, MAST4, NRCAM, ATP6V1C1,
DDI2, ZCCHC2, FMR1, PTAFR, RAPGEF5, PHIP, USP49, LCOR, SOS2, TBC1D30, AEBP2, DOCK8, GAS2L3, PALM2AKAP2, SYK, TTC7B, LYN, SPI1, C1QC, MARCHF1, KPLCE, KRABD5, NCKAP1L, SHOX, TRIM38,
TTLL5, C1orf162, ATF7IP, NLK, TNFSF13B, CD93, TMOD3, RESF1, SYTL4, ITGA5, SHTN1, HK3, MAP3K1, ATAD2B, PRKX, USP25, RC3H1, FBXL18, ARID4A, JAK3, C5AR2, EYA3, IKZF3, PDCD6IPP2, GDPGP1,
CD226, TPK1, INPP5D, SH2B3, DLEU1, P2RX5-TAX1BP3, SGK3, ZBTB34, TDRP, GAPDHP72, HLA-DQA1, SCIN, ACSL5, JMJD1C, LCP1, RIPOR2, USP8, NLRC3, DCP2, ZFP36L1, NUP42, HLA-DMB, NAIP, CYBB, RGS18,
IL33R, DISC1, MSL2, FGD2, CR1, KCNJ15, ZNF101, DIP2A, CDK17, GPRIN3, TMEM192, IRAG2, COX18, PLCB2, PPM1D, ICOSLG, LYZ, PRR14L, HELLS, ITGAX, C5orf58, HOOK3, PKIA, ZNF800, GVINP1,
LRRC8B, TNRC6B, ETS1, ZNF430, RRN3P1, LCP2, RP11-488L18.4, F2RL3, QTRT2, FUT1, RPS6KB1, ROCK2, BAZ2B, ADTRP, CHFR, KAT6A, TMEM273, TCAF2, ZNF677, CYTH1, LRRC28, DDX3Y, S100Z, ZFYVE16, MIS18BP1,
FAM221A, GPR34, IL15, RAP2A, DUSP22, CHORDC1, ETNK1, DGKE, PPP4R3A, CXCL14, HNRNPH1, GCNT2, LATS1, TP53INP1, REL, CTDSPL2, RNF138, IGHV2-5, RAB8B, SLC35E3, CD38, PSG2, GPRASP3, SLC24A4, HLA-DOA
